# Systemic Inflammatory Response Syndrome

Organism: Mus musculus
Source: Rat Genome Database disease ontology annotations
Further genes annotated only to more specific terms: 380
Evidence codes: IDA direct assay; ISO sequence orthology

A systemic inflammatory response to a variety of clinical insults, characterized by two or more of the following conditions: (1) fever >38 degrees C or HYPOTHERMIA <36 degrees C; (2) TACHYCARDIA >90 beat/minute; (3) tachypnea >24 breaths/minute; (4) LEUKOCYTOSIS >12,000 cells/cubic mm or 10% immature forms. While usually related to infection, SIRS can also be associated with noninfectious insults such as TRAUMA; BURNS; or PANCREATITIS. If infection is involved, a patient with SIRS is said to have SEPSIS.

Genes annotated directly (10):
- B2m (beta-2 microglobulin): ISO PMID:19527385
- Cfh (complement component factor h): ISO PMID:20351616
- F3 (coagulation factor III, tissue factor): ISO PMID:9366751
- Il1b (interleukin 1 beta): IDA PMID:22253906
- Mir223 (microRNA 223): ISO PMID:24680405
- Nos2 (nitric oxide synthase 2, inducible): ISO PMID:21975127
- Plaur (plasminogen activator, urokinase receptor): disease progression, ISO PMID:18197443
- Thbd (thrombomodulin): ISO PMID:15187749
- Tnfrsf1b (tumor necrosis factor receptor superfamily, member 1b): ISO PMID:21195213
- Vdr (vitamin D (1,25-dihydroxyvitamin D3) receptor): susceptibility, ISO PMID:25367052

Identifier: DOID:9000169
Synonyms: Sepsis Syndrome; Sepsis Syndromes
Parent terms: is a syndrome; is a Shock; is a Inflammation
Child terms with annotated genes: Sepsis (387); Fetal Inflammatory Response Syndrome (1)
